gluconeogenesis
Homo sapiens, Harmonizome dataset GO Biological Process Annotations 2015

The formation of glucose from noncarbohydrate precursors, such as pyruvate, amino acids and glycerol. (Gene Ontology, GO_0006094)

Link: http://amigo.geneontology.org/amigo/term/GO:0006094
Set type: biological process

Genes (45):
- ALDOA (aldolase, fructose-bisphosphate A)
- ALDOB (aldolase, fructose-bisphosphate B)
- ALDOC (aldolase, fructose-bisphosphate C)
- ATF3 (activating transcription factor 3)
- ATF4 (activating transcription factor 4)
- CRTC2 (CREB regulated transcription coactivator 2)
- CRY1 (cryptochrome circadian regulator 1)
- ENO1 (enolase 1)
- ENO2 (enolase 2)
- ENO3 (enolase 3)
- FBP1 (fructose-bisphosphatase 1)
- FBP2 (fructose-bisphosphatase 2)
- G6PC1 (glucose-6-phosphatase catalytic subunit 1)
- G6PC2 (glucose-6-phosphatase catalytic subunit 2)
- G6PC3 (glucose-6-phosphatase catalytic subunit 3)
- GAPDH (glyceraldehyde-3-phosphate dehydrogenase)
- GAPDHS (glyceraldehyde-3-phosphate dehydrogenase, spermatogenic)
- GOT1 (glutamic-oxaloacetic transaminase 1)
- GOT2 (glutamic-oxaloacetic transaminase 2)
- GPD1 (glycerol-3-phosphate dehydrogenase 1)
- GPD2 (glycerol-3-phosphate dehydrogenase 2)
- GPI (glucose-6-phosphate isomerase)
- MDH1 (malate dehydrogenase 1)
- MDH2 (malate dehydrogenase 2)
- PC (pyruvate carboxylase)
- PCK1 (phosphoenolpyruvate carboxykinase 1)
- PCK2 (phosphoenolpyruvate carboxykinase 2, mitochondrial)
- PER2 (period circadian regulator 2)
- PFKFB1 (6-phosphofructo-2-kinase/fructose-2,6-biphosphatase 1)
- PGAM1 (phosphoglycerate mutase 1)
- PGAM2 (phosphoglycerate mutase 2)
- PGK1 (phosphoglycerate kinase 1)
- PGM1 (phosphoglucomutase 1)
- PPARGC1A (PPARG coactivator 1 alpha)
- PRKACA (protein kinase cAMP-activated catalytic subunit alpha)
- PRKACB (protein kinase cAMP-activated catalytic subunit beta)
- PRKACG (protein kinase cAMP-activated catalytic subunit gamma)
- RBP4 (retinol binding protein 4)
- SDS (serine dehydratase)
- SLC25A1 (solute carrier family 25 member 1)
- SLC25A10 (solute carrier family 25 member 10)
- SLC25A11 (solute carrier family 25 member 11)
- SLC25A12 (solute carrier family 25 member 12)
- SLC25A13 (solute carrier family 25 member 13)
- TPI1 (triosephosphate isomerase 1)
